Organism: Homo sapiens
Source: Harmonizome dataset PANTHER Pathways
Set type: pathway
Association: protein-pathway associations from curated pathways
Measurement: association by literature curation

Genes (53):
- ARAF (A-Raf proto-oncogene, serine/threonine kinase)
- BLNK (B cell linker)
- BTK (Bruton tyrosine kinase)
- CD19 (CD19 molecule)
- CD22 (CD22 molecule)
- CD79A (CD79a molecule)
- CD79B (CD79b molecule)
- CHUK (component of inhibitor of nuclear factor kappa B kinase complex)
- FOS (Fos proto-oncogene, AP-1 transcription factor subunit)
- GRB2 (growth factor receptor bound protein 2)
- HRAS (HRas proto-oncogene, GTPase)
- IKBKB (inhibitor of nuclear factor kappa B kinase subunit beta)
- ITPR1 (inositol 1,4,5-trisphosphate receptor type 1)
- ITPR2 (inositol 1,4,5-trisphosphate receptor type 2)
- ITPR3 (inositol 1,4,5-trisphosphate receptor type 3)
- JUN (Jun proto-oncogene, AP-1 transcription factor subunit)
- LYN (LYN proto-oncogene, Src family tyrosine kinase)
- MAP2K1 (mitogen-activated protein kinase kinase 1)
- MAP2K2 (mitogen-activated protein kinase kinase 2)
- MAP3K2 (mitogen-activated protein kinase kinase kinase 2)
- MAP3K3 (mitogen-activated protein kinase kinase kinase 3)
- MAPK1 (mitogen-activated protein kinase 1)
- MAPK10 (mitogen-activated protein kinase 10)
- MAPK11 (mitogen-activated protein kinase 11)
- MAPK12 (mitogen-activated protein kinase 12)
- MAPK13 (mitogen-activated protein kinase 13)
- MAPK14 (mitogen-activated protein kinase 14)
- MAPK3 (mitogen-activated protein kinase 3)
- MAPK8 (mitogen-activated protein kinase 8)
- MAPK9 (mitogen-activated protein kinase 9)
- NFKBIA (NFKB inhibitor alpha)
- NFKBIL1 (NFKB inhibitor like 1)
- NRAS (NRAS proto-oncogene, GTPase)
- PIK3CA (phosphatidylinositol-4,5-bisphosphate 3-kinase catalytic subunit alpha)
- PIK3CB (phosphatidylinositol-4,5-bisphosphate 3-kinase catalytic subunit beta)
- PIK3CD (phosphatidylinositol-4,5-bisphosphate 3-kinase catalytic subunit delta)
- PIK3CG (phosphatidylinositol-4,5-bisphosphate 3-kinase catalytic subunit gamma)
- PLCG2 (phospholipase C gamma 2)
- PPP3CA (protein phosphatase 3 catalytic subunit alpha)
- PPP3CB (protein phosphatase 3 catalytic subunit beta)
- PRKCB (protein kinase C beta)
- PRKCD (protein kinase C delta)
- PTPN6 (protein tyrosine phosphatase non-receptor type 6)
- PTPRC (protein tyrosine phosphatase receptor type C)
- RAC1 (Rac family small GTPase 1)
- RAC2 (Rac family small GTPase 2)
- RAF1 (Raf-1 proto-oncogene, serine/threonine kinase)
- SOS1 (SOS Ras/Rac guanine nucleotide exchange factor 1)
- SOS2 (SOS Ras/Rho guanine nucleotide exchange factor 2)
- SYK (spleen associated tyrosine kinase)
- VAV1 (vav guanine nucleotide exchange factor 1)
- VAV2 (vav guanine nucleotide exchange factor 2)
- VAV3 (vav guanine nucleotide exchange factor 3)

Gene set: B cell activation
The change in morphology and behavior of a mature or immature B cell resulting from exposure to a mitogen, cytokine, chemokine, cellular ligand, or an antigen for which it is specific. (Gene Ontology, GO_0042113)
Link: http://www.pantherdb.org/pathway/pathDetail.do?clsAccession=P00010
